Gene set: PMC4498179-srep11671-s1.pdf-238-CDK1 CDK1
Species: Homo sapiens
Database: Enrichr library Rummagene kinases
Study: PMC4498179
Set type: gene sets mined from supplementary tables of open-access papers
Resource: https://rummagene.com/

Genes (51):
CEACAM4, TICRR, RACGAP1, CHEK1, HSD17B13, PRKAR2B, KIAA1549L, WDR38, MYLK, SLCO4C1, MAB21L4, SAPCD2, SYNDIG1, KCTD14, TEX29, ATP2C2, H2AC19, CERS6, IL36G, CEACAM3, XXYLT1, SULT1A4, CTPS1, COA6, TENM4,
ACSM3, IL36B, H2AC18, LAMP5, MME, TOP2A, RBBP8NL, CCDC167, IL36RN, DNA2, UQCC2, MIS18A, APLN, SULT1A2, CFAP126, PCDHB7, PARPBP, CERS3, AUNIP, CXCR2, SULT1A1, AGTR2, SULT1A3, GTSE1, INTS13,
KIT
